Gene set: coronary artery stenosis
Species: Homo sapiens
Database: Harmonizome dataset GWASdb SNP-Phenotype Associations
Link: http://jjwanglab.org/gwasdb/gwasdb2/gwasdb2/go_trait/HP:0005145
Set type: phenotype
Association: gene-phenotype associations by manual GWAS curation
Measurement: genetic association by data aggregation from genome-wide association and other genetic association studies

Genes (27):
- ATP9A (ATPase phospholipid transporting 9A)
- EPB41L4B (erythrocyte membrane protein band 4.1 like 4B)
- CNTN4 (contactin 4)
- TSG1 (tumor suppressor TSG1)
- PARVG (parvin gamma)
- SMOC2 (SPARC related modular calcium binding 2)
- KIF26B (kinesin family member 26B)
- FHIT (fragile histidine triad diadenosine triphosphatase)
- NUP93 (nucleoporin 93)
- CALD1 (caldesmon 1)
- LOC100506289
- ARHGEF4 (Rho guanine nucleotide exchange factor 4)
- GRID2 (glutamate ionotropic receptor delta type subunit 2)
- PLXDC1 (plexin domain containing 1)
- LRRC43 (leucine rich repeat containing 43)
- ADARB2 (adenosine deaminase RNA specific B2 (inactive))
- ST6GALNAC3 (ST6 N-acetylgalactosaminide alpha-2,6-sialyltransferase 3)
- CAMTA1 (calmodulin binding transcription activator 1)
- RBMS3 (RNA binding motif single stranded interacting protein 3)
- CFAP77 (cilia and flagella associated protein 77)
- CREB3L2 (cAMP responsive element binding protein 3 like 2)
- LOC100131347
- CTNNAL1 (catenin alpha like 1)
- SFMBT1 (Scm like with four mbt domains 1)
- ELP1 (elongator acetyltransferase complex subunit 1)
- FRRS1L (ferric chelate reductase 1 like)
- PIK3R6 (phosphoinositide-3-kinase regulatory subunit 6)
